Organism: Homo sapiens
Source: Harmonizome dataset Pathway Commons Protein-Protein Interactions
Set type: interacting protein
Association: protein-protein associations from low-throughput or high-throughput protein-protein interaction data
Measurement: association by data aggregation

Genes (7):
CCDC85B, HNF4A, MCM6, PRNP, SIRT1, UBC, ZDHHC17

Gene list: SCNM1
sodium channel modifier 1. SCNM1 is a zinc finger protein and putative splicing factor. In mice, Scnm1 modifies phenotypic expression of Scn8a (MIM 600702) mutations (Buchner et al., 2003 [PubMed 12920299]).[supplied by OMIM, Oct 2009] (NCBI Entrez Gene Database, 79005)
Link: http://www.ncbi.nlm.nih.gov/gene/79005
